Disease: primary autosomal recessive microcephaly 11
Species: Mus musculus
Database: Alliance of Genome Resources disease annotations
Description: A primary autosomal recessive microcephaly that has material basis in homozygous or compound heterozygous mutation in the PHC1 gene on chromosome 12p13.
Identifier: DOID:0070287
Synonyms: MCPH11; PHC1-RELATED CONDITION
Parent terms: is a autosomal recessive primary microcephaly
Evidence codes: IEA electronic annotation

Associated genes (1):
- Phc1 (polyhomeotic 1): implicated via orthology, IEA based on PHC1 (Hsa)
